GO term: negative regulation of lymphocyte migration
Species: Homo sapiens
Database: Gene Ontology annotations
Description: Any process that stops, prevents or reduces the frequency, rate or extent of lymphocyte migration.
Identifier: GO:2000402
Parent terms: is a negative regulation of mononuclear cell migration; is a regulation of lymphocyte migration
Regulates: negatively regulates lymphocyte migration
Child terms with annotated genes: negative regulation of lymphocyte chemotaxis (3); negative regulation of T cell migration (7)
Aspect: biological process
Evidence codes: IBA biological aspect of ancestor; IMP mutant phenotype

Genes annotated directly (5):
- MIA3 (MIA SH3 domain ER export factor 3): involved in, IMP (occurs in endothelial cell of umbilical vein; part of cellular response to oxidised low-density lipoprotein particle stimulus) PMID:28341552
- ADTRP (androgen dependent TFPI regulating protein): involved in, IMP (occurs in endothelial cell of umbilical vein; part of cellular response to oxidised low-density lipoprotein particle stimulus) PMID:28341552
- GCSAM (germinal center associated signaling and motility): involved in, IMP PMID:17823310; IBA
- WASL (WASP like actin nucleation promoting factor): involved in, IMP PMID:22585739
- AKT1 (AKT serine/threonine kinase 1): involved in, IMP (occurs in endothelial cell of umbilical vein; part of cellular response to oxidised low-density lipoprotein particle stimulus) PMID:28341552

Further genes annotated to more specific terms (10):
- APOD (apolipoprotein D)
- CCL2 (C-C motif chemokine ligand 2)
- CD200 (CD200 molecule)
- CD200R1 (CD200 receptor 1)
- CD69 (CD69 molecule)
- IL27RA (interleukin 27 receptor subunit alpha)
- KLRK1 (killer cell lectin like receptor K1)
- LRCH1 (leucine rich repeats and calponin homology domain containing 1)
- PADI2 (peptidyl arginine deiminase 2)
- RIPOR2 (RHO family interacting cell polarization regulator 2)
